# Oliver-McFarlane syndrome

Organism: Rattus norvegicus
Source: Rat Genome Database disease ontology annotations
Evidence codes: ISO sequence orthology

A syndrome characterized by trichomegaly, severe chorioretinal atrophy and multiple pituitary hormone deficiencies that has material basis in homozygous or compound heterozygous mutation in PNPLA6 on 19p13.2.

Genes annotated directly (1):
- Pnpla6 (patatin like domain 6, lysophospholipase): ISO from CTD; ISO from OMIM; ISO from ClinVar PMID:25033069

Identifier: DOID:0111271
Synonyms: congenital trichomegaly, pigmentary retinal degeneration, and short stature; long eyelashes-intellectual disability syndrome; long eyelashes, mental retardation; long eyelashes with mental retardation; OMCS; trichomegaly, pigmentary retina degeneration, dwarfism
Parent terms: is a autosomal recessive disease; is a ptosis; is a retinitis pigmentosa; is a intellectual disability; is a syndrome; is a hypertrichosis; is a Dwarfism; is a Developmental Disabilities
